Organism: Homo sapiens
Source: Harmonizome dataset GO Biological Process Annotations 2023
Set type: biological process
Association: gene-biological process associations from curated gene annotations
Measurement: association by literature curation

Genes (118):
PSEN1 F12 KEL METAP1 ATP23 ECE1 IMMP2L CPM SRGN STOML2 PHEX F7 APH1A XPNPEP3 ASPRV1 TMPRSS4 LONP2 C1R MBTPS1 MMP16 CPN1 CTSS GGT1 SPG7 VSIR
LGMN PTCH1 BACE1 CD5L TMPRSS2 BMP1 ADAM10 SEC11B CPXM1 TYSND1 PSEN2 CLN3 SPCS3 HGFAC FURIN PARL NCSTN PCSK4 METAP2 PCSK6 AFG3L2 FAM111A PCSK1 F9 RCE1
MME PRSS12 PITRM1 CPE ADAMTS3 KLKB1 CASP6 CASP1 YME1L1 CNTN1 PCSK5 PCSK7 AEBP1 TLL2 TMEM208 ACTMAP KLK6 DDI2 SPCS1 ADAM19 PSENEN MYRF SPPL3 ASRGL1 SPCS2
PCSK2 CPZ SPRTN HJV BACE2 THBD APH1B PCSK9 USP17L2 CASP4 SEC11A ADAM17 C1RL EEF1AKMT4-ECE2 OGT MMEL1 ZMPSTE24 MEP1A MMP14 PRSS3 HTRA2 CTSG CTSL SDE2 CTSH
CPXM2 HM13 OMA1 MYRFL ADAMTS13 TLL1 ECEL1 SEC11C IMMP1L PIDD1 CLN5 FXN CASP2 GGT2P CPD MASP1 ECE2 KLK1

Set: protein processing
Any protein maturation process achieved by the cleavage of a peptide bond or bonds within a protein. Protein maturation is the process leading to the attainment of the full functional capacity of a protein. (Gene Ontology, GO_0016485)
Link: http://amigo.geneontology.org/amigo/term/GO_0016485
